Relations of Homo sapiens ARMC10 in curated interaction databases, through Pathway Commons

ARMC10 interacts with ACTA2 (BioGRID) [PMID 33961781]; AHNAK2 (BioGRID) [PMID 33961781]; AKAP1 (BioGRID) [PMID 34079125]; APEX1 (BioGRID) [PMID 28986522]; CAPNS2 (IntAct/BioGRID) [PMID 32296183]; COQ9 (BioGRID) [PMID 27499296]; CUL4A (BioGRID) [PMID 30945288]; FAM25A (BioGRID) [PMID 32296183]; FAM25C (IntAct/BioGRID) [PMID 32296183]; FAM25G (BioGRID) [PMID 32296183]; FIS1 (BioGRID) [PMID 32877691]; FKBP8 (BioGRID) [PMID 32877691]; LHFPL5 (BioGRID) [PMID 33961781]; MME (IntAct/BioGRID) [PMID 17342744]; MTCH1 (BioGRID) [PMID 32877691]; MTCH2 (BioGRID) [PMID 32877691]; MYO18A (BioGRID) [PMID 33961781]; OCIAD1 (BioGRID) [PMID 32877691]; OPTN (BioGRID) [PMID 31723608]; PARL (IntAct/BioGRID) [PMID 31617661]; PARP1 (BioGRID) [PMID 35013556]; POTEKP (BioGRID) [PMID 33961781]; PPP1R9A (BioGRID) [PMID 33961781]; PPP2R5B (BioGRID) [PMID 33961781]; PPP2R5D (BioGRID) [PMID 33961781].
ARMC10 interacts with PXMP2 (BioGRID) [PMID 34079125]; RAB5C (BioGRID) [PMID 34079125]; RHOT2 (BioGRID) [PMID 32877691]; RNF166 (BioGRID) [PMID 33961781]; SMARCD1 (IntAct/BioGRID) [PMID 32296183]; TCEA2 (IntAct/BioGRID) [PMID 32296183]; TRIM67 (BioGRID) [PMID 36215168].